Organism: Rattus norvegicus
Source: miEAA, GO Annotations indirect mature

microRNAs (4):
- rno-miR-146a-5p
- rno-let-7a-5p
- rno-miR-9a-5p
- rno-miR-18a-5p

microRNA set: cellular response to carbohydrate stimulus (GO:0071322)
